Relations of Homo sapiens WBP4 in curated interaction databases, through Pathway Commons

WBP4 interacts with AGPAT3 (BioGRID) [PMID 33961781]; ANAPC10 (HPRD) [PMID 16055720]; APBB1 (HPRD) [PMID 16055720]; ARGLU1 (IntAct/BioGRID) [PMID 28838205]; ARID1A (HPRD) [PMID 16055720]; ATF1 (BioGRID) [PMID 16055720]; BBS1 (BioGRID) [PMID 33961781]; BUB3 (IntAct/BioGRID) [PMID 16055720]; CAPRIN1 (IntAct/BioGRID) [PMID 16055720]; CCT2 (HPRD) [PMID 16055720]; CCT4 (HPRD) [PMID 16055720]; CCT7 (HPRD) [PMID 16055720]; CEP164 (HPRD) [PMID 16055720]; CHERP (IntAct/BioGRID) [PMID 16055720]; CHTF8 (IntAct/BioGRID) [PMID 16055720]; COIL (BioGRID) [PMID 34079125]; CPSF1 (BioGRID) [PMID 29395067]; CPSF6 (IntAct/BioGRID) [PMID 16055720]; CPSF7 (IntAct/BioGRID) [PMID 16055720, 34133714]; CSDE1 (BioGRID) [PMID 34133714]; DDA1 (BioGRID) [PMID 37689310]; DDX23 (IntAct/BioGRID) [PMID 16055720]; DDX3X (IntAct/BioGRID) [PMID 16055720]; DERPC (IntAct) [PMID 16055720]; DHX15 (IntAct/BioGRID) [PMID 16055720, 28838205].
WBP4 interacts with DHX38 (IntAct/BioGRID) [PMID 28838205]; DIAPH1 (IntAct/BioGRID) [PMID 16055720]; DMRTB1 (BioGRID) [PMID 34133714]; DNM2 (IntAct/BioGRID) [PMID 16055720]; DOK4 (BioGRID) [PMID 33961781]; EFTUD2 (IntAct/BioGRID) [PMID 16055720]; EIF4ENIF1 (BioGRID) [PMID 34133714]; EIF5B (BioGRID) [PMID 34133714]; EP300 (BioGRID) [PMID 33742100]; EWSR1 (IntAct/BioGRID) [PMID 16055720, 24999758]; EZH2 (BioGRID) [PMID 27634302]; FAM50B (IntAct/BioGRID) [PMID 28838205]; FCGRT (BioGRID) [PMID 33961781]; FSTL5 (IntAct/BioGRID) [PMID 28514442, 33961781]; FUS (IntAct/BioGRID) [PMID 16055720]; GAS7 (HPRD) [PMID 16055720]; H2BC9 (IntAct/BioGRID) [PMID 30021884]; HLTF (IntAct/BioGRID) [PMID 16055720]; HNF1A (BIND) [PMID 14988562]; HNF4A (BIND) [PMID 14988562]; HNRNPK (IntAct/BioGRID) [PMID 16055720, 28838205]; HNRNPU (IntAct/BioGRID) [PMID 16055720]; HTATSF1 (IntAct/BioGRID) [PMID 16055720]; HTT (IntAct) [PMID 17500595]; IFITM3 (HPRD) [PMID 16055720].
WBP4 interacts with ISY1 (IntAct/BioGRID) [PMID 28838205]; ITCH (HPRD) [PMID 16055720]; KHDRBS1 (IntAct/BioGRID/HPRD) [PMID 10748127, 11604498, 16055720]; LARP4 (BioGRID) [PMID 34133714]; LSM4 (BioGRID) [PMID 33961781]; LSM6 (IntAct/BioGRID) [PMID 28514442, 33961781]; LSM7 (BioGRID) [PMID 33961781]; MED17 (BioGRID) [PMID 33961781]; MYCN (BioGRID) [PMID 35013218]; NDUFS5 (BioGRID) [PMID 33961781]; NEDD4 (HPRD) [PMID 16055720]; NONO (BioGRID) [PMID 16055720]; NR3C1 (BioGRID) [PMID 31182584]; OGT (BioGRID) [PMID 32994395]; PABPC1 (IntAct/BioGRID) [PMID 16055720]; PHKA2 (BioGRID) [PMID 33961781]; PIN1 (HPRD) [PMID 16055720]; PLEKHA5 (HPRD) [PMID 16055720]; PPIA (BioGRID) [PMID 28838205]; PPIH (IntAct) [PMID 28838205]; PQBP1 (HPRD) [PMID 16055720]; PRPF3 (IntAct/BioGRID) [PMID 16055720]; PRPF31 (IntAct/BioGRID) [PMID 28514442, 33961781]; PRPF4 (IntAct/BioGRID) [PMID 16055720, 33961781]; PRPF40A (HPRD) [PMID 9171351, 16055720].
WBP4 interacts with PSPC1 (IntAct/BioGRID) [PMID 16055720]; RAPGEF3 (HPRD) [PMID 16055720]; RARS1 (BioGRID) [PMID 34133714]; RBM22 (BioGRID) [PMID 34133714]; RBM39 (BioGRID) [PMID 28302793]; RBM42 (BioGRID) [PMID 34133714]; RBM45 (IntAct/BioGRID) [PMID 28514442, 33961781]; RBPMS (BioGRID) [PMID 34133714]; SART1 (IntAct/BioGRID) [PMID 16055720, 33961781]; SCAF4 (IntAct/BioGRID) [PMID 16055720]; SETD1B (IntAct/BioGRID) [PMID 26496610]; SF1 (BioGRID) [PMID 16055720]; SF3A1 (IntAct/BioGRID/HPRD) [PMID 16055720, 28838205]; SF3A2 (IntAct/BioGRID/HPRD) [PMID 16055720, 30021884]; SF3A3 (IntAct/BioGRID) [PMID 16055720]; SF3B1 (IntAct/BioGRID/HPRD) [PMID 16055720]; SF3B2 (IntAct/BioGRID) [PMID 28838205]; SF3B3 (IntAct/BioGRID/HPRD) [PMID 16055720]; SF3B4 (IntAct/BioGRID/HPRD) [PMID 16055720]; SFPQ (IntAct/BioGRID) [PMID 16055720]; SMARCC1 (HPRD) [PMID 16055720]; SMARCC2 (HPRD) [PMID 16055720]; SMARCE1 (HPRD) [PMID 16055720]; SMURF1 (HPRD) [PMID 16055720]; SNRNP200 (IntAct/BioGRID) [PMID 28838205, 35241646].
WBP4 interacts with SNRNP27 (BioGRID) [PMID 34133714]; SNRNP40 (BioGRID) [PMID 37689310]; SNRNP70 (IntAct/BioGRID) [PMID 16055720]; SNRPA (IntAct/BioGRID) [PMID 16055720, 34133714]; SNRPB (IntAct/BioGRID/HPRD) [PMID 9724750, 11604498, 28838205, 33961781]; SNRPD3 (BioGRID) [PMID 33961781]; SNRPE (BioGRID) [PMID 33961781]; SNRPF (IntAct/BioGRID) [PMID 28514442, 33961781]; SNRPN (IntAct/BioGRID) [PMID 28514442, 33961781]; SNW1 (IntAct/BioGRID) [PMID 28838205]; SQSTM1 (BioGRID) [PMID 34133714]; SUZ12 (BioGRID) [PMID 27634302]; TCERG1 (IntAct/BioGRID) [PMID 16055720]; TFIP11 (BioGRID) [PMID 34133714]; TIA1 (IntAct/BioGRID) [PMID 28838205]; TMEM51 (BioGRID) [PMID 33961781]; UBE2I (BioGRID) [PMID 34133714]; WAS (IntAct/BioGRID) [PMID 16055720]; WBP11 (IntAct/BioGRID) [PMID 16055720, 28838205, 34133714]; WDR83 (IntAct/BioGRID) [PMID 28838205]; WIPF1 (IntAct/BioGRID) [PMID 16055720]; WWOX (HPRD) [PMID 16055720]; XRCC6 (IntAct/BioGRID) [PMID 16055720]; ZBTB2 (BioGRID) [PMID 33961781]; ZC2HC1A (IntAct/BioGRID) [PMID 28838205].
WBP4 interacts with ZNF207 (IntAct/BioGRID) [PMID 16055720]; ZRANB1 (BioGRID) [PMID 35944360].